Organism: Homo sapiens
Source: Enrichr library Rummagene kinases
Set type: gene sets mined from supplementary tables of open-access papers
Resource: https://rummagene.com/

Genes (75):
- TRAP1 (TNF receptor associated protein 1)
- TARS1 (threonyl-tRNA synthetase 1)
- SLC25A3 (solute carrier family 25 member 3)
- NDUFS5 (NADH:ubiquinone oxidoreductase subunit S5)
- TOMM70 (translocase of outer mitochondrial membrane 70)
- NDUFB9 (NADH:ubiquinone oxidoreductase subunit B9)
- GCAT (glycine C-acetyltransferase)
- CHCHD2P9 (coiled-coil-helix-coiled-coil-helix domain containing 2 pseudogene 9)
- MRPL32 (mitochondrial ribosomal protein L32)
- PTCD3 (pentatricopeptide repeat domain 3)
- MRPS15 (mitochondrial ribosomal protein S15)
- GHITM (growth hormone inducible transmembrane protein)
- HSPD1 (heat shock protein family D (Hsp60) member 1)
- RIDA (reactive intermediate imine deaminase A)
- SLC30A9 (solute carrier family 30 member 9)
- NDUFS6 (NADH:ubiquinone oxidoreductase subunit S6)
- HINT1 (histidine triad nucleotide binding protein 1)
- AIFM1 (apoptosis inducing factor mitochondria associated 1)
- ALDH7A1 (aldehyde dehydrogenase 7 family member A1)
- CARS2 (cysteinyl-tRNA synthetase 2, mitochondrial)
- HSPA9 (heat shock protein family A (Hsp70) member 9)
- SLIRP (SRA stem-loop interacting RNA binding protein)
- IMMT (inner membrane mitochondrial protein)
- DECR1 (2,4-dienoyl-CoA reductase 1)
- AHCYL1 (adenosylhomocysteinase like 1)
- TRIAP1 (TP53 regulated inhibitor of apoptosis 1)
- TIMMDC1 (translocase of inner mitochondrial membrane domain containing 1)
- MRPS21 (mitochondrial ribosomal protein S21)
- APOO (apolipoprotein O)
- ALKBH3 (alkB homolog 3, alpha-ketoglutarate dependent dioxygenase)
- LDHB (lactate dehydrogenase B)
- CHCHD3 (coiled-coil-helix-coiled-coil-helix domain containing 3)
- RAB5IF (RAB5 interacting factor)
- TXNRD1 (thioredoxin reductase 1)
- TOMM20 (translocase of outer mitochondrial membrane 20)
- GOT2 (glutamic-oxaloacetic transaminase 2)
- RPS15A (ribosomal protein S15a)
- ATP5F1B (ATP synthase F1 subunit beta)
- PAICS (phosphoribosylaminoimidazole carboxylase and phosphoribosylaminoimidazolesuccinocarboxamide synthase)
- ATP5F1EP2 (ATP synthase F1 subunit epsilon pseudogene 2)
- SSBP1 (single stranded DNA binding protein 1)
- UQCC2 (ubiquinol-cytochrome c reductase complex assembly factor 2)
- MRPL13 (mitochondrial ribosomal protein L13)
- TKT (transketolase)
- CHCHD2 (coiled-coil-helix-coiled-coil-helix domain containing 2)
- FDPS (farnesyl diphosphate synthase)
- DTYMK (deoxythymidylate kinase)
- NUDT2 (nudix hydrolase 2)
- VDAC1 (voltage dependent anion channel 1)
- PARK7 (Parkinsonism associated deglycase)
- OSBPL1A (oxysterol binding protein like 1A)
- ATIC (5-aminoimidazole-4-carboxamide ribonucleotide formyltransferase/IMP cyclohydrolase)
- C1QBP (complement C1q binding protein)
- ROMO1 (reactive oxygen species modulator 1)
- STOML2 (stomatin like 2)
- RPL10A (ribosomal protein L10a)
- PHB1 (prohibitin 1)
- PRDX4 (peroxiredoxin 4)
- SOD1 (superoxide dismutase 1)
- AGPAT5 (1-acylglycerol-3-phosphate O-acyltransferase 5)
- ATP5F1E (ATP synthase F1 subunit epsilon)
- RARS1 (arginyl-tRNA synthetase 1)
- MRPS25 (mitochondrial ribosomal protein S25)
- CLIC4 (CLIC family member 4)
- IARS2 (isoleucyl-tRNA synthetase 2, mitochondrial)
- TIMCC (TIM double twin CX3C motif chaperone)
- ATP5MC2 (ATP synthase membrane subunit c locus 2)
- HINT2 (histidine triad nucleotide binding protein 2)
- LRPPRC (leucine rich pentatricopeptide repeat containing)
- MRPS26 (mitochondrial ribosomal protein S26)
- MGST1 (microsomal glutathione S-transferase 1)
- ACSL4 (acyl-CoA synthetase long chain family member 4)
- RPL35A (ribosomal protein L35a)
- TOMM34 (translocase of outer mitochondrial membrane 34)
- CYC1 (cytochrome c1)

Gene list: PMC6522948-mmc3.xlsx-Mitochondria-Differentially Expressed Genes Identified When Comparing LRRK2-WT And LRRK2-G2019S LRRK2
Study: PMC6522948
